GO term: protein catabolic process
Species: Canis lupus familiaris
Database: Gene Ontology annotations
Description: The chemical reactions and pathways resulting in the breakdown of a protein by the destruction of the native, active configuration, with or without the hydrolysis of peptide bonds.
Identifier: GO:0030163
Synonyms: cellular protein breakdown; cellular protein catabolic process; cellular protein catabolism; cellular protein degradation; protein breakdown; protein catabolism
Parent terms: is a macromolecule catabolic process; is a protein metabolic process
Child terms with annotated genes: protein quality control for misfolded or incompletely synthesized proteins (21); glycoprotein catabolic process (30); protein catabolic process in the vacuole (10); epidermal growth factor catabolic process (1); proteasomal protein catabolic process (372); modification-dependent protein catabolic process (514); mitochondrial protein catabolic process (5); lipoprotein catabolic process (1); chaperone-mediated autophagy (2); protein catabolic process at synapse (4); insulin catabolic process (1)
Aspect: biological process
Further genes annotated only to more specific terms: 578
Evidence codes: IBA biological aspect of ancestor; IEA electronic annotation; ISS sequence or structural similarity

Genes annotated directly (1):
- RAB12 (RAB12, member RAS oncogene family): involved in, ISS

Genes annotated directly: involved in, IEA (66):
A0A8I3MFE6, A0A8I3MY25, A0A8I3NBV3, A0A8I3NQP5, A0A8I3P4P9, A0A8I3PDH7, A0A8I3PJW0, A0A8I3PTK5, A0A8I3PX29, A0A8I3RWS2, A0A8I3S6T2, ADAMTS12, AFG3L2, BLOC1S2, CAPN2, CASP3, CASP7, CBLC, CHEK2, CLPP, CTSK, CUL2, DDI1, DDI2, FAP,
GBA1, GZMB, IDE, KLHL2, LOC100686569, LOC102152879, LOC119879604, LONP1, LONP2, LRSAM1, MALT1, MMP14, MMP3, NOTCH1, NQO1, PDLIM2, PRKN, PSMA1, PSMA2, PSMA3, PSMA4, PSMA5, PSMA7, PSMA8, PSMB10,
PSMB2, PSMB3, PSMB4, PSMB5, PSMB6, PSMB7, PSMB8, PSMB9, RNF5, SLC6A7, STUB1, TRIM24, UBR1, UBR2, UCHL3, UTP25

Genes annotated directly: involved in, IEA; IBA (4):
- A0A8I3NLR5
- PSMB1 (proteasome 20S subunit beta 1)
- A0A8I3S3W4
- PSMB11 (proteasome subunit beta 11)

Genes annotated directly: involved in, IBA (19):
- UCHL1 (ubiquitin C-terminal hydrolase L1)
- LOC119878448 (dipeptidyl peptidase 1-like)
- GID4 (GID complex subunit 4 homolog)
- DPP7 (dipeptidyl peptidase 7)
- CTSW (cathepsin W)
- ACR (acrosin)
- TMPRSS12 (transmembrane serine protease 12)
- CTSL3 (cathepsin L family member 3)
- PGPEP1 (pyroglutamyl-peptidase I)
- CTSO (cathepsin O)
- CTSV (cathepsin V)
- RSPRY1 (ring finger and SPRY domain containing 1)
- CTSH (cathepsin H)
- PITRM1 (pitrilysin metallopeptidase 1)
- A0A8I3S3H5
- CTSC (cathepsin C)
- CTSF (cathepsin F)
- TMPRSS2 (transmembrane serine protease 2)
- LOC479874

Genes annotated directly: involved in, IBA; IEA (4):
- CLPX (caseinolytic mitochondrial matrix peptidase chaperone subunit X)
- CTSS (cathepsin S)
- LGMN (legumain)
- RNF123 (ring finger protein 123)
